GO term: regulation of vasoconstriction
Species: Homo sapiens
Database: Gene Ontology annotations
Description: Any process that modulates the frequency, rate or extent of reductions in the diameter of blood vessels.
Identifier: GO:0019229
Parent terms: is a blood vessel diameter maintenance; is a regulation of blood circulation
Regulates: regulates vasoconstriction
Child terms with annotated genes: regulation of vascular associated smooth muscle contraction (11); negative regulation of vasoconstriction (12); positive regulation of vasoconstriction (28)
Aspect: biological process
Evidence codes: IC inferred by curator; IDA direct assay; IEA electronic annotation; ISS sequence or structural similarity; NAS non-traceable author statement; TAS traceable author statement

Genes annotated directly (9):
- ACE2 (angiotensin converting enzyme 2): involved in, IC PMID:15380922
- KCNMB4 (potassium calcium-activated channel subfamily M regulatory beta subunit 4): involved in, TAS PMID:10692449
- AGT (angiotensinogen): involved in, NAS PMID:17159080
- PER2 (period circadian regulator 2): involved in, ISS
- AGTR1 (angiotensin II receptor type 1): involved in, IC PMID:1378723; IDA PMID:15117835; NAS PMID:17159080; IEA
- BDKRB2 (bradykinin receptor B2): involved in, IC PMID:17077303
- ACE (angiotensin I converting enzyme): involved in, IC PMID:1668266
- KCNMB2 (potassium calcium-activated channel subfamily M regulatory beta subunit 2): involved in, TAS PMID:10692449
- ECE1 (endothelin converting enzyme 1): involved in, IC PMID:7805846

Genes annotated directly: involved in, IEA (9):
- ADRA2C (adrenoceptor alpha 2C)
- HTR1A (5-hydroxytryptamine receptor 1A)
- ADRA2A (adrenoceptor alpha 2A)
- ADRA1B (adrenoceptor alpha 1B)
- EDN2 (endothelin 2)
- EDN1 (endothelin 1)
- ADRA1A (adrenoceptor alpha 1A)
- ADRA2B (adrenoceptor alpha 2B)
- EDN3 (endothelin 3)

Further genes annotated to more specific terms (43):
- ABL1 (ABL proto-oncogene 1, non-receptor tyrosine kinase)
- TRPM4 (transient receptor potential cation channel subfamily M member 4)
- HRH1 (histamine receptor H1)
- CAV1 (caveolin 1)
- MMP2 (matrix metallopeptidase 2)
- FGA (fibrinogen alpha chain)
- ITGB1 (integrin subunit beta 1)
- LEP (leptin)
- TACR1 (tachykinin receptor 1)
- HTR2A (5-hydroxytryptamine receptor 2A)
- MAP2K1 (mitogen-activated protein kinase kinase 1)
- SMTNL1 (smoothelin like 1)
- AVPR2 (arginine vasopressin receptor 2)
- MIR21 (microRNA 21)
- TBXA2R (thromboxane A2 receptor)
- MTNR1B (melatonin receptor 1B)
- TBXAS1 (thromboxane A synthase 1)
- FGG (fibrinogen gamma chain)
- FAAH (fatty acid amide hydrolase)
- ADRA1D (adrenoceptor alpha 1D)
- ITGA9 (integrin subunit alpha 9)
- AVPR1B (arginine vasopressin receptor 1B)
- CALHM5 (calcium homeostasis modulator family member 5)
- OXTR (oxytocin receptor)
- ADM (adrenomedullin)
- FGB (fibrinogen beta chain)
- CD38 (CD38 molecule)
- STUB1 (STIP1 homology and U-box containing protein 1)
- HRH2 (histamine receptor H2)
- GJA5 (gap junction protein alpha 5)
- DOCK4 (dedicator of cytokinesis 4)
- BMPR2 (bone morphogenetic protein receptor type 2)
- ITGA4 (integrin subunit alpha 4)
- SVEP1 (sushi, von Willebrand factor type A, EGF and pentraxin domain containing 1)
- CASR (calcium sensing receptor)
- AVPR1A (arginine vasopressin receptor 1A)
- OXGR1 (oxoglutarate receptor 1)
- AVP (arginine vasopressin)
- DOCK5 (dedicator of cytokinesis 5)
- ATP2B1 (ATPase plasma membrane Ca2+ transporting 1)
- F2R (coagulation factor II thrombin receptor)
- ZDHHC21 (zDHHC palmitoyltransferase 21)
- MYLK (myosin light chain kinase)
